# folic acid biosynthetic process

Organism: Dictyostelium discoideum
Source: Gene Ontology annotations
Aspect: biological process
Evidence codes: IDA direct assay; ISS sequence or structural similarity

The chemical reactions and pathways resulting in the formation of folic acid, pteroylglutamic acid.

Genes annotated directly (2):
- DDB_G0280291 (methenyl tetrahydrofolate cyclohydrolase / NADP-dependent methylene H4F dehydrogenase): acts upstream of or within, ISS
- ptsA (6-pyruvoyltetrahydropterin synthase): involved in, IDA PMID:8660315

Identifier: GO:0046656
Synonyms: folate biosynthesis; folate biosynthetic process; folic acid anabolism; folic acid biosynthesis; folic acid formation; folic acid synthesis
Parent terms: is a folic acid-containing compound biosynthetic process; is a water-soluble vitamin biosynthetic process; is a dicarboxylic acid biosynthetic process; is a folic acid metabolic process
